Organism: Escherichia coli K-12
Source: Gene Ontology annotations
Aspect: molecular function
Evidence codes: IDA direct assay; IEA electronic annotation

Genes annotated directly (6):
- arfB (peptidyl-tRNA hydrolase, ribosome rescue factor): enables, IEA
- ettA (energy-dependent translational throttle protein EttA): enables, IDA PMID:38661232
- prfA: enables, IEA
- RF2: enables, IEA
- ybiT (putative ATP-binding protein YbiT): enables, IDA PMID:38661232
- yheS (putative ATP-binding protein YheS): enables, IDA PMID:38661232

Further genes annotated to more specific terms (1):
prfC

GO term: translation release factor activity
Involved in catalyzing the release of a nascent polypeptide chain from a ribosome.
Identifier: GO:0003747
Parent terms: is a translation termination factor activity
Child terms with annotated genes: translation release factor activity, codon specific (3); translation release factor activity, codon nonspecific (1)
